Organism: Rattus norvegicus
Source: Rat Genome Database disease ontology annotations
Evidence codes: ISO sequence orthology

Genes annotated directly (1):
- Notch3 (notch receptor 3): ISO from OMIM; ISO from ClinVar PMID:15995828

Disease: infantile myofibromatosis 2
An infantile myofibromatosis that has material basis in heterozygous mutation in the NOTCH3 gene on chromosome 19p13.
Identifier: DOID:0070667
Synonyms: IMF2
Parent terms: is a autosomal dominant disease; is a infantile myofibromatosis
